# Thrombocythemia, Essential

Organism: Homo sapiens
Source: Harmonizome dataset HuGE Navigator Gene-Phenotype Associations
Set type: phenotype
Association: gene-phenotype associations by automated GWAS curation
Measurement: genetic association by text-mining

Genes (19):
- ARG2 (arginase 2)
- ASXL1 (ASXL transcriptional regulator 1)
- CALR (calreticulin)
- CBL (Cbl proto-oncogene)
- CHEK2 (checkpoint kinase 2)
- DNMT3A (DNA methyltransferase 3 alpha)
- ERCC2 (ERCC excision repair 2, TFIIH core complex helicase subunit)
- EZH2 (enhancer of zeste 2 polycomb repressive complex 2 subunit)
- F2 (coagulation factor II, thrombin)
- F5 (coagulation factor V)
- IDH1 (isocitrate dehydrogenase (NADP(+)) 1)
- IDH2 (isocitrate dehydrogenase (NADP(+)) 2)
- JAK1 (Janus kinase 1)
- JAK2 (Janus kinase 2)
- MPL (MPL proto-oncogene, thrombopoietin receptor)
- MTHFR (methylenetetrahydrofolate reductase)
- SLC14A1 (solute carrier family 14 member 1 (Kidd blood group))
- SLC14A2 (solute carrier family 14 member 2)
- TET2 (tet methylcytosine dioxygenase 2)
